Set: ESC/E(Z) complex
Species: Homo sapiens
Database: Harmonizome dataset GO Cellular Component Annotations 2025
Description: A multimeric protein complex that can methylate lysine-27 and lysine-9 residues of histone H3. In Drosophila the core subunits of the complex include ESC, E(Z), CAF1 (NURF-55) and SU(Z)12. In mammals the core subunits of the complex include EED, EZH2, SUZ12 and RBBP4. (Gene Ontology, GO_0035098)
Link: http://amigo.geneontology.org/amigo/term/GO:0035098
Set type: cellular component
Association: gene-cellular component associations from curated gene annotations
Measurement: association by literature curation

Genes (14):
SUZ12, TRIM37, AEBP2, RBBP7, DNMT3L, EED, HDAC2, MTF2, EZH1, EZH2, RBBP4, SIRT1, PHF1, PHF19
